Organism: Saccharomyces cerevisiae S288C
Source: Gene Ontology annotations
Aspect: molecular function
Evidence codes: IBA biological aspect of ancestor; IDA direct assay; IEA electronic annotation; IMP mutant phenotype; RCA reviewed computational analysis

Genes annotated directly (1):
- ARO2: enables, IDA PMID:8971708; IMP PMID:8971708; IEA; IBA; 3 more

GO term: chorismate synthase activity
Catalysis of the reaction: 5-O-(1-carboxyvinyl)-3-phosphoshikimate = chorismate + phosphate.
Identifier: GO:0004107
Parent terms: is a carbon-oxygen lyase activity, acting on phosphates
